Organism: Homo sapiens
Source: GenCC gene-disease validity submissions

Genes (1):
- ABL1 (ABL proto-oncogene 1, non-receptor tyrosine kinase): strong (autosomal dominant, Labcorp Genetics (formerly Invitae)) PMID:251368 PMID:10700189; strong (autosomal dominant, G2P) PMID:28288113 PMID:32643838; strong (autosomal dominant, PanelApp Australia) PMID:28288113 PMID:30855488; supportive (autosomal dominant, Orphanet) PMID:32643838

Disease: congenital heart defects and skeletal malformations syndrome
Identifier: MONDO:0060532
